Disease: Abnormal male sexual function
Species: Homo sapiens
Database: DisGeNET, all sources
UMLS: C0278097
Class: Mental or Behavioral Dysfunction

Score 0.1 to 0.3 (11):
PRKN PODXL RTN2 SNCA UCHL1 DNAJC6 PARK7 HTRA2 VPS13C PINK1 LRRK2

Score below 0.1, mostly text-mined (1):
ETV4
